Organism: Mus musculus
Source: SMPDB, Enrichment Map gene sets
Note: members projected from human orthologs

Genes (1):
Egfr

Pathway: Panitumumab Action Pathway
Identifier: SMP0000475
